# cellular senescence (GO:0090398)

Organism: Homo sapiens
Source: miEAA, GO Annotations indirect mature

microRNAs (1204):
hsa-miR-4418, hsa-miR-4271, hsa-miR-580-5p, hsa-miR-1306-5p, hsa-miR-892c-3p, hsa-miR-548an, hsa-miR-4438, hsa-miR-6880-5p, hsa-miR-6894-5p, hsa-miR-6499-3p, hsa-miR-1288-5p, hsa-miR-4483, hsa-miR-548b-5p, hsa-miR-6777-5p, hsa-miR-4709-5p, hsa-miR-3155b, hsa-miR-4700-3p, hsa-miR-4504, hsa-miR-16-5p, hsa-miR-4640-5p, hsa-miR-208b-5p, hsa-miR-93-3p, hsa-miR-593-3p, hsa-miR-885-5p, hsa-miR-4484,
hsa-miR-6857-3p, hsa-miR-519a-3p, hsa-miR-130a-3p, hsa-miR-5701, hsa-miR-6784-3p, hsa-miR-6766-5p, hsa-miR-548l, hsa-miR-548f-5p, hsa-miR-5089-5p, hsa-miR-5194, hsa-miR-4466, hsa-miR-4487, hsa-miR-5003-5p, hsa-miR-6130, hsa-miR-6859-5p, hsa-miR-548v, hsa-miR-527, hsa-miR-6855-5p, hsa-let-7b-3p, hsa-miR-200c-3p, hsa-miR-6721-5p, hsa-miR-548ab, hsa-miR-5193, hsa-miR-5702, hsa-miR-92a-3p,
hsa-miR-95-3p, hsa-miR-3150b-3p, hsa-miR-30a-5p, hsa-miR-28-5p, hsa-miR-101-3p, hsa-miR-574-5p, hsa-miR-2682-3p, hsa-miR-660-3p, hsa-miR-3612, hsa-miR-708-3p, hsa-miR-513b-3p, hsa-miR-1343-5p, hsa-miR-6753-5p, hsa-miR-6792-3p, hsa-miR-331-3p, hsa-miR-6794-5p, hsa-miR-6870-5p, hsa-miR-6810-5p, hsa-miR-3924, hsa-miR-1908-3p, hsa-miR-4697-5p, hsa-miR-6874-5p, hsa-miR-6786-5p, hsa-miR-5197-3p, hsa-miR-622,
hsa-miR-138-5p, hsa-miR-1293, hsa-miR-585-3p, hsa-miR-6086, hsa-miR-1266-5p, hsa-miR-6848-5p, hsa-miR-6856-5p, hsa-miR-5582-5p, hsa-miR-4257, hsa-miR-196b-5p, hsa-miR-6732-5p, hsa-miR-5196-3p, hsa-miR-196a-5p, hsa-miR-30c-2-3p, hsa-miR-5685, hsa-miR-6820-3p, hsa-miR-6501-3p, hsa-miR-3118, hsa-miR-1268a, hsa-miR-3137, hsa-miR-4284, hsa-miR-186-3p, hsa-miR-496, hsa-miR-4650-3p, hsa-miR-425-5p,
hsa-miR-224-5p, hsa-miR-5196-5p, hsa-miR-193a-3p, hsa-miR-383-3p, hsa-miR-511-3p, hsa-miR-1233-5p, hsa-miR-221-3p, hsa-miR-376c-3p, hsa-miR-130b-5p, hsa-miR-16-1-3p, hsa-miR-6749-5p, hsa-miR-30c-5p, hsa-miR-6785-5p, hsa-miR-6081, hsa-miR-4659a-3p, hsa-miR-4749-5p, hsa-miR-493-5p, hsa-miR-4651, hsa-miR-2116-3p, hsa-miR-4772-5p, hsa-miR-181d-5p, hsa-miR-7158-3p, hsa-miR-6734-3p, hsa-miR-6867-3p, hsa-miR-1197,
hsa-miR-6805-5p, hsa-miR-548g-5p, hsa-miR-3169, hsa-miR-4763-3p, hsa-miR-3664-5p, hsa-miR-4279, hsa-miR-1976, hsa-miR-424-5p, hsa-miR-3689d, hsa-miR-4649-3p, hsa-miR-4534, hsa-miR-519d-3p, hsa-miR-6781-3p, hsa-miR-29b-3p, hsa-miR-125a-5p, hsa-miR-5003-3p, hsa-miR-6768-5p, hsa-miR-342-3p, hsa-miR-4718, hsa-miR-6872-3p, hsa-miR-3160-3p, hsa-let-7i-5p, hsa-miR-139-5p, hsa-miR-30d-3p, hsa-miR-4521,
hsa-miR-181a-5p, hsa-miR-7110-5p, hsa-miR-8089, hsa-miR-5590-3p, hsa-miR-6753-3p, hsa-miR-345-3p, hsa-miR-374b-3p, hsa-miR-1264, hsa-miR-198, hsa-miR-6828-3p, hsa-miR-491-5p, hsa-miR-211-5p, hsa-miR-4715-3p, hsa-miR-548az-5p, hsa-miR-615-5p, hsa-miR-5589-5p, hsa-miR-4795-3p, hsa-miR-8070, hsa-miR-9-5p, hsa-miR-5696, hsa-miR-1295b-3p, hsa-miR-6866-3p, hsa-miR-4524b-5p, hsa-miR-6746-5p, hsa-miR-5186,
hsa-miR-324-5p, hsa-miR-204-5p, hsa-miR-218-5p, hsa-miR-1825, hsa-miR-6818-3p, hsa-miR-450b-5p, hsa-miR-10a-5p, hsa-miR-6742-5p, hsa-miR-25-5p, hsa-miR-4500, hsa-miR-3164, hsa-miR-5591-3p, hsa-miR-5002-5p, hsa-miR-4299, hsa-miR-7854-3p, hsa-miR-6858-5p, hsa-miR-1-3p, hsa-miR-504-3p, hsa-miR-302e, hsa-miR-6734-5p, hsa-miR-3180, hsa-miR-4726-5p, hsa-miR-4287, hsa-miR-6878-5p, hsa-miR-548az-3p,
hsa-miR-3190-5p, hsa-miR-4322, hsa-miR-889-3p, hsa-miR-4659b-3p, hsa-miR-520g-3p, hsa-miR-1252-5p, hsa-miR-6804-5p, hsa-miR-4436b-3p, hsa-miR-153-5p, hsa-miR-616-5p, hsa-miR-4469, hsa-miR-7974, hsa-miR-378a-5p, hsa-miR-340-5p, hsa-miR-660-5p, hsa-miR-6840-3p, hsa-miR-548ak, hsa-miR-1321, hsa-miR-223-5p, hsa-miR-23b-3p, hsa-miR-27b-3p, hsa-miR-6879-5p, hsa-miR-6765-3p, hsa-miR-373-5p, hsa-miR-125b-1-3p,
hsa-miR-4480, hsa-miR-6716-3p, hsa-let-7a-3p, hsa-miR-6849-3p, hsa-miR-299-5p, hsa-miR-548d-5p, hsa-miR-216b-3p, hsa-miR-4709-3p, hsa-miR-1185-1-3p, hsa-miR-4648, hsa-miR-1224-3p, hsa-miR-6762-5p, hsa-miR-6889-5p, hsa-let-7d-5p, hsa-miR-4467, hsa-miR-2110, hsa-miR-519b-3p, hsa-miR-6866-5p, hsa-miR-377-3p, hsa-miR-130b-3p, hsa-miR-4681, hsa-miR-106a-3p, hsa-miR-3929, hsa-miR-125b-5p, hsa-miR-4999-5p,
hsa-miR-3689c, hsa-miR-1288-3p, hsa-miR-7106-5p, hsa-miR-4311, hsa-miR-567, hsa-miR-1272, hsa-miR-6875-5p, hsa-miR-3170, hsa-miR-128-2-5p, hsa-miR-6816-5p, hsa-miR-4729, hsa-let-7b-5p, hsa-miR-3165, hsa-miR-3616-5p, hsa-miR-5000-3p, hsa-miR-6802-5p, hsa-miR-6831-5p, hsa-miR-744-5p, hsa-miR-423-3p, hsa-miR-212-5p, hsa-miR-5571-3p, hsa-miR-1273h-5p, hsa-miR-3125, hsa-miR-625-3p, hsa-miR-3689b-3p,
hsa-miR-4525, hsa-miR-548d-3p, hsa-miR-4779, hsa-miR-1247-3p, hsa-miR-6812-5p, hsa-miR-3616-3p, hsa-miR-151a-5p, hsa-miR-937-5p, hsa-miR-654-3p, hsa-miR-30e-3p, hsa-let-7a-5p, hsa-miR-505-5p, hsa-miR-4262, hsa-miR-592, hsa-miR-4433a-3p, hsa-miR-6887-5p, hsa-miR-5787, hsa-miR-4640-3p, hsa-miR-208b-3p, hsa-miR-6791-5p, hsa-let-7f-1-3p, hsa-miR-4743-5p, hsa-miR-219b-3p, hsa-miR-26b-5p, hsa-miR-4676-3p,
hsa-miR-4735-5p, hsa-miR-548ar-3p, hsa-miR-4740-3p, hsa-miR-3668, hsa-miR-1909-5p, hsa-miR-211-3p, hsa-miR-520a-3p, hsa-miR-98-3p, hsa-miR-548aw, hsa-miR-6864-3p, hsa-miR-1252-3p, hsa-miR-3196, hsa-miR-4796-5p, hsa-miR-548ah-3p, hsa-miR-4439, hsa-miR-6508-3p, hsa-miR-7107-5p, hsa-miR-3650, hsa-miR-5007-3p, hsa-miR-17-5p, hsa-miR-6895-3p, hsa-miR-497-5p, hsa-miR-6771-5p, hsa-miR-6129, hsa-miR-10a-3p,
hsa-miR-627-3p, hsa-miR-4263, hsa-miR-875-3p, hsa-miR-939-5p, hsa-miR-3658, hsa-miR-4682, hsa-miR-28-3p, hsa-miR-6867-5p, hsa-miR-373-3p, hsa-miR-3136-5p, hsa-miR-4724-5p, hsa-miR-492, hsa-miR-6799-5p, hsa-miR-6737-5p, hsa-miR-4769-5p, hsa-miR-455-5p, hsa-miR-6851-5p, hsa-miR-4517, hsa-miR-4519, hsa-miR-6510-5p, hsa-miR-764, hsa-miR-6133, hsa-miR-638, hsa-miR-362-5p, hsa-miR-448,
hsa-miR-3688-3p, hsa-miR-548j-5p, hsa-miR-6825-5p, hsa-miR-1253, hsa-miR-3652, hsa-miR-3934-5p, hsa-miR-3614-5p, hsa-miR-3133, hsa-miR-6832-5p, hsa-miR-548a-3p, hsa-miR-4434, hsa-miR-137-3p, hsa-miR-548h-5p, hsa-miR-3977, hsa-miR-548aq-5p, hsa-miR-6854-5p, hsa-miR-2115-5p, hsa-miR-3680-3p, hsa-miR-6769a-3p, hsa-miR-657, hsa-miR-202-3p, hsa-miR-6787-5p, hsa-miR-1178-3p, hsa-miR-30d-5p, hsa-miR-8054,
hsa-miR-6759-5p, hsa-miR-30a-3p, hsa-miR-4468, hsa-miR-6776-5p, hsa-miR-589-3p, hsa-miR-1249-5p, hsa-miR-4713-5p, hsa-miR-4292, hsa-miR-508-5p, hsa-miR-367-3p, hsa-miR-101-5p, hsa-miR-4691-5p, hsa-miR-4665-5p, hsa-miR-370-3p, hsa-miR-6838-3p, hsa-miR-4329, hsa-miR-518a-5p, hsa-miR-146a-5p, hsa-miR-5008-5p, hsa-miR-6757-5p, hsa-miR-520b-3p, hsa-miR-6503-5p, hsa-miR-152-3p, hsa-miR-4478, hsa-miR-6893-3p,
hsa-miR-6884-5p, hsa-miR-6763-5p, hsa-miR-3148, hsa-miR-4423-3p, hsa-miR-4268, hsa-miR-1279, hsa-miR-6842-3p, hsa-miR-6885-5p, hsa-miR-654-5p, hsa-miR-6505-5p, hsa-miR-187-5p, hsa-miR-7847-3p, hsa-miR-203a-5p, hsa-miR-192-5p, hsa-miR-8485, hsa-miR-214-3p, hsa-miR-4786-5p, hsa-miR-18a-5p, hsa-miR-190a-3p, hsa-miR-936, hsa-miR-4509, hsa-miR-3927-3p, hsa-miR-6893-5p, hsa-miR-329-3p, hsa-miR-4492,
hsa-miR-5011-5p, hsa-miR-26a-5p, hsa-miR-6855-3p, hsa-miR-519c-3p, hsa-miR-194-5p, hsa-miR-1972, hsa-miR-938, hsa-miR-7160-5p, hsa-miR-6783-3p, hsa-miR-3129-5p, hsa-miR-7976, hsa-miR-6862-3p, hsa-miR-4762-5p, hsa-miR-6810-3p, hsa-miR-593-5p, hsa-miR-7846-3p, hsa-miR-216b-5p, hsa-miR-4722-3p, hsa-miR-4790-5p, hsa-miR-3666, hsa-miR-520f-3p, hsa-miR-20a-5p, hsa-miR-7111-5p, hsa-miR-454-3p, hsa-miR-769-3p,
hsa-miR-548au-5p, hsa-miR-215-5p, hsa-miR-146b-5p, hsa-miR-6507-5p, hsa-miR-744-3p, hsa-miR-6511a-5p, hsa-miR-4768-3p, hsa-miR-5088-5p, hsa-miR-33b-3p, hsa-miR-541-3p, hsa-miR-3916, hsa-miR-520a-5p, hsa-miR-7704, hsa-miR-548av-5p, hsa-miR-520d-5p, hsa-miR-7113-3p, hsa-miR-6846-5p, hsa-miR-5698, hsa-miR-92b-3p, hsa-miR-873-3p, hsa-miR-5692b, hsa-miR-6779-3p, hsa-miR-3144-3p, hsa-miR-4308, hsa-miR-483-3p,
hsa-miR-141-3p, hsa-miR-4537, hsa-miR-4464, hsa-miR-215-3p, hsa-miR-4633-3p, hsa-miR-6818-5p, hsa-miR-766-3p, hsa-miR-6747-3p, hsa-miR-585-5p, hsa-miR-766-5p, hsa-miR-3122, hsa-miR-5587-3p, hsa-miR-208a-5p, hsa-miR-3065-5p, hsa-miR-155-5p, hsa-miR-4510, hsa-miR-1827, hsa-miR-7855-5p, hsa-miR-6516-5p, hsa-miR-767-3p, hsa-miR-33a-5p, hsa-miR-4443, hsa-miR-578, hsa-miR-4778-3p, hsa-miR-1178-5p,
hsa-miR-3679-3p, hsa-miR-361-5p, hsa-miR-548am-5p, hsa-miR-7162-3p, hsa-miR-2681-5p, hsa-miR-421, hsa-miR-451b, hsa-miR-3179, hsa-miR-1199-3p, hsa-miR-6780a-5p, hsa-miR-5691, hsa-miR-520h, hsa-miR-203a-3p, hsa-miR-6089, hsa-miR-6774-5p, hsa-miR-6134, hsa-miR-708-5p, hsa-miR-658, hsa-miR-132-3p, hsa-miR-548t-5p, hsa-miR-548aq-3p, hsa-miR-6895-5p, hsa-miR-222-3p, hsa-miR-6836-3p, hsa-miR-6815-5p,
hsa-miR-6773-3p, hsa-miR-129-5p, hsa-miR-664a-3p, hsa-miR-450b-3p, hsa-miR-1267, hsa-miR-19a-3p, hsa-miR-500b-3p, hsa-miR-650, hsa-miR-3529-3p, hsa-miR-5192, hsa-miR-4254, hsa-miR-4524a-3p, hsa-miR-1343-3p, hsa-miR-449b-3p, hsa-miR-889-5p, hsa-miR-4644, hsa-miR-4735-3p, hsa-miR-1207-5p, hsa-miR-641, hsa-miR-301b-3p, hsa-miR-4742-5p, hsa-miR-302c-3p, hsa-miR-3188, hsa-miR-4430, hsa-miR-4267,
hsa-miR-4428, hsa-miR-497-3p, hsa-miR-6124, hsa-miR-1229-3p, hsa-miR-548h-3p, hsa-miR-149-3p, hsa-miR-142-5p, hsa-miR-3135b, hsa-miR-29a-3p, hsa-miR-6826-3p, hsa-miR-548o-5p, hsa-miR-7152-3p, hsa-miR-486-3p, hsa-miR-374b-5p, hsa-miR-4446-3p, hsa-miR-4436a, hsa-miR-642b-3p, hsa-miR-92a-2-5p, hsa-miR-6511b-3p, hsa-miR-548bb-5p, hsa-miR-6795-5p, hsa-miR-1277-5p, hsa-miR-590-3p, hsa-miR-8085, hsa-miR-651-3p,
hsa-miR-6757-3p, hsa-miR-323a-5p, hsa-miR-548e-5p, hsa-miR-520e-3p, hsa-miR-525-5p, hsa-miR-148b-3p, hsa-miR-6802-3p, hsa-miR-144-3p, hsa-miR-4658, hsa-miR-548e-3p, hsa-miR-154-5p, hsa-miR-452-5p, hsa-miR-21-5p, hsa-miR-6740-5p, hsa-miR-4689, hsa-miR-625-5p, hsa-miR-4531, hsa-miR-450a-1-3p, hsa-miR-4664-5p, hsa-miR-615-3p, hsa-miR-2467-3p, hsa-miR-363-5p, hsa-miR-6879-3p, hsa-miR-134-5p, hsa-miR-4458,
hsa-miR-3166, hsa-miR-942-5p, hsa-miR-4290, hsa-miR-324-3p, hsa-miR-7703, hsa-miR-1294, hsa-miR-139-3p, hsa-miR-34b-3p, hsa-miR-4522, hsa-miR-4748, hsa-miR-100-5p, hsa-miR-6797-5p, hsa-miR-6809-5p, hsa-miR-4774-3p, hsa-miR-643, hsa-miR-4668-5p, hsa-miR-4265, hsa-miR-222-5p, hsa-miR-2909, hsa-miR-3175, hsa-let-7e-5p, hsa-miR-148a-5p, hsa-miR-3180-3p, hsa-miR-4512, hsa-miR-4747-3p,
hsa-miR-302f, hsa-miR-3672, hsa-miR-4518, hsa-miR-877-3p, hsa-let-7g-5p, hsa-miR-4286, hsa-miR-3202, hsa-miR-665, hsa-miR-1322, hsa-miR-1226-3p, hsa-miR-5692a, hsa-miR-6803-5p, hsa-miR-4684-5p, hsa-miR-6805-3p, hsa-miR-6801-3p, hsa-miR-4448, hsa-miR-4302, hsa-miR-4747-5p, hsa-miR-133a-3p, hsa-miR-4451, hsa-miR-376a-3p, hsa-miR-1260b, hsa-miR-561-3p, hsa-miR-624-5p, hsa-miR-4632-3p,
hsa-miR-3147, hsa-let-7c-5p, hsa-miR-4697-3p, hsa-miR-3144-5p, hsa-miR-544b, hsa-miR-7151-5p, hsa-miR-98-5p, hsa-miR-4441, hsa-miR-510-5p, hsa-miR-10b-5p, hsa-miR-6720-5p, hsa-miR-433-3p, hsa-miR-4514, hsa-miR-6754-5p, hsa-miR-485-5p, hsa-miR-570-3p, hsa-miR-106b-5p, hsa-miR-4289, hsa-miR-3617-5p, hsa-miR-548ad-5p, hsa-miR-1268b, hsa-miR-7-5p, hsa-miR-6765-5p, hsa-let-7f-2-3p, hsa-miR-6760-5p,
hsa-miR-367-5p, hsa-miR-6732-3p, hsa-miR-576-5p, hsa-miR-7107-3p, hsa-miR-4789-5p, hsa-miR-4721, hsa-miR-586, hsa-miR-7844-5p, hsa-miR-892c-5p, hsa-miR-302b-5p, hsa-miR-639, hsa-miR-5571-5p, hsa-miR-1225-3p, hsa-miR-3659, hsa-miR-877-5p, hsa-miR-423-5p, hsa-miR-608, hsa-miR-18b-5p, hsa-miR-3141, hsa-miR-3613-3p, hsa-miR-1226-5p, hsa-miR-3928-3p, hsa-miR-6761-5p, hsa-miR-6853-5p, hsa-miR-6847-5p,
hsa-miR-4505, hsa-miR-4294, hsa-miR-6772-3p, hsa-miR-214-5p, hsa-miR-3622a-3p, hsa-miR-200b-3p, hsa-miR-2276-5p, hsa-miR-559, hsa-miR-4784, hsa-miR-4795-5p, hsa-miR-4743-3p, hsa-miR-4756-5p, hsa-miR-205-5p, hsa-miR-93-5p, hsa-miR-8071, hsa-miR-548av-3p, hsa-miR-1265, hsa-miR-7515, hsa-miR-3173-3p, hsa-miR-6801-5p, hsa-miR-4739, hsa-miR-509-3-5p, hsa-miR-3120-5p, hsa-miR-6727-3p, hsa-miR-185-5p,
hsa-miR-6892-3p, hsa-miR-4295, hsa-miR-6511a-3p, hsa-miR-30b-5p, hsa-miR-1275, hsa-miR-24-3p, hsa-miR-6499-5p, hsa-miR-3619-5p, hsa-miR-128-1-5p, hsa-miR-140-3p, hsa-miR-3064-3p, hsa-miR-200a-3p, hsa-miR-3151-5p, hsa-miR-548y, hsa-miR-3116, hsa-miR-3121-5p, hsa-miR-3149, hsa-miR-6751-5p, hsa-miR-664b-3p, hsa-miR-573, hsa-miR-335-3p, hsa-miR-619-5p, hsa-miR-4276, hsa-miR-5692c, hsa-miR-6779-5p,
hsa-miR-500b-5p, hsa-miR-1228-3p, hsa-miR-20b-5p, hsa-miR-619-3p, hsa-miR-3679-5p, hsa-miR-153-3p, hsa-miR-1185-2-3p, hsa-miR-4310, hsa-miR-4456, hsa-miR-3934-3p, hsa-miR-6735-5p, hsa-miR-581, hsa-miR-126-5p, hsa-miR-8080, hsa-miR-7150, hsa-miR-6888-3p, hsa-miR-3159, hsa-miR-892b, hsa-miR-148a-3p, hsa-miR-3671, hsa-miR-4291, hsa-miR-4725-3p, hsa-miR-514b-5p, hsa-miR-548ay-5p, hsa-miR-6504-3p,
hsa-miR-1185-5p, hsa-miR-548x-5p, hsa-miR-4516, hsa-miR-4476, hsa-miR-513c-5p, hsa-miR-6845-5p, hsa-miR-3663-3p, hsa-miR-570-5p, hsa-miR-6804-3p, hsa-miR-6827-5p, hsa-miR-3912-5p, hsa-miR-302a-5p, hsa-miR-675-5p, hsa-miR-1233-3p, hsa-miR-6501-5p, hsa-miR-4533, hsa-miR-548c-5p, hsa-miR-412-3p, hsa-miR-6886-3p, hsa-miR-1910-5p, hsa-miR-504-5p, hsa-miR-4261, hsa-miR-142-3p, hsa-miR-4650-5p, hsa-miR-3646,
hsa-miR-25-3p, hsa-miR-4673, hsa-miR-661, hsa-miR-605-5p, hsa-miR-3134, hsa-miR-548a-5p, hsa-miR-199a-3p, hsa-miR-520d-3p, hsa-miR-6842-5p, hsa-miR-548bb-3p, hsa-miR-143-3p, hsa-miR-6745, hsa-miR-345-5p, hsa-miR-602, hsa-miR-1468-3p, hsa-miR-4527, hsa-miR-2861, hsa-miR-150-5p, hsa-miR-4450, hsa-miR-6808-5p, hsa-miR-3617-3p, hsa-miR-6883-5p, hsa-miR-6865-5p, hsa-miR-4524a-5p, hsa-miR-96-5p,
hsa-miR-4653-3p, hsa-miR-122b-5p, hsa-miR-216a-5p, hsa-miR-1248, hsa-miR-6790-3p, hsa-miR-767-5p, hsa-miR-532-3p, hsa-miR-515-3p, hsa-miR-374a-5p, hsa-miR-23a-3p, hsa-miR-526b-3p, hsa-miR-762, hsa-miR-103a-3p, hsa-miR-1303, hsa-miR-3910, hsa-miR-6074, hsa-miR-6780b-5p, hsa-miR-3150a-3p, hsa-let-7f-5p, hsa-miR-558, hsa-miR-150-3p, hsa-miR-503-5p, hsa-miR-939-3p, hsa-miR-3136-3p, hsa-miR-6513-5p,
hsa-miR-548j-3p, hsa-miR-888-5p, hsa-miR-548m, hsa-miR-4731-5p, hsa-miR-4482-3p, hsa-miR-6506-5p, hsa-miR-450a-2-3p, hsa-miR-30c-1-3p, hsa-miR-4316, hsa-miR-4423-5p, hsa-miR-663a, hsa-miR-5088-3p, hsa-miR-3714, hsa-miR-7109-5p, hsa-miR-940, hsa-miR-1250-3p, hsa-miR-4745-5p, hsa-miR-3665, hsa-miR-1305, hsa-miR-4255, hsa-miR-1245b-3p, hsa-miR-6819-5p, hsa-miR-195-5p, hsa-miR-365b-3p, hsa-miR-194-3p,
hsa-miR-4722-5p, hsa-miR-1909-3p, hsa-miR-6760-3p, hsa-miR-548as-5p, hsa-miR-5572, hsa-miR-3152-5p, hsa-miR-4652-3p, hsa-miR-219b-5p, hsa-miR-339-5p, hsa-miR-4753-3p, hsa-miR-3915, hsa-miR-6742-3p, hsa-miR-206, hsa-miR-4270, hsa-miR-922, hsa-miR-1234-3p, hsa-miR-34a-5p, hsa-miR-4280, hsa-miR-5581-3p, hsa-miR-572, hsa-miR-4447, hsa-miR-6821-3p, hsa-miR-598-3p, hsa-miR-4775, hsa-miR-4472,
hsa-miR-8055, hsa-miR-2278, hsa-miR-449a, hsa-miR-15b-5p, hsa-miR-27a-3p, hsa-miR-4498, hsa-miR-512-5p, hsa-miR-4260, hsa-miR-4706, hsa-miR-548ag, hsa-miR-4524b-3p, hsa-miR-4700-5p, hsa-miR-329-5p, hsa-miR-300, hsa-miR-7977, hsa-miR-320a-3p, hsa-miR-4690-3p, hsa-miR-1228-5p, hsa-miR-6800-5p, hsa-miR-1285-3p, hsa-miR-548w, hsa-miR-3943, hsa-miR-92a-1-5p, hsa-miR-6758-5p, hsa-miR-3622b-3p,
hsa-miR-548am-3p, hsa-miR-6752-5p, hsa-miR-298, hsa-miR-548k, hsa-miR-145-5p, hsa-miR-4296, hsa-miR-548ba, hsa-miR-6882-5p, hsa-miR-181a-2-3p, hsa-miR-548n, hsa-miR-637, hsa-miR-6887-3p, hsa-miR-6814-5p, hsa-miR-4632-5p, hsa-miR-493-3p, hsa-miR-181b-5p, hsa-miR-7157-5p, hsa-miR-7852-3p, hsa-miR-668-3p, hsa-miR-4446-5p, hsa-miR-1182, hsa-miR-4643, hsa-miR-887-5p, hsa-miR-548ar-5p, hsa-miR-5587-5p,
hsa-miR-6778-5p, hsa-miR-513b-5p, hsa-miR-302a-3p, hsa-miR-6790-5p, hsa-miR-8053, hsa-miR-5703, hsa-miR-6768-3p, hsa-miR-765, hsa-miR-1227-5p, hsa-miR-4710, hsa-miR-7159-3p, hsa-miR-6793-3p, hsa-miR-199b-3p, hsa-miR-4455, hsa-miR-761, hsa-miR-506-3p, hsa-miR-579-3p, hsa-miR-548ae-5p, hsa-miR-6077, hsa-miR-646, hsa-miR-3074-5p, hsa-miR-4719, hsa-miR-6873-5p, hsa-miR-3140-3p, hsa-miR-330-3p,
hsa-miR-342-5p, hsa-miR-3189-3p, hsa-miR-3126-5p, hsa-miR-4463, hsa-miR-6749-3p, hsa-miR-6835-5p, hsa-miR-455-3p, hsa-miR-5001-5p, hsa-miR-4454, hsa-miR-5693, hsa-miR-3664-3p, hsa-miR-1304-5p, hsa-miR-4789-3p, hsa-miR-3191-3p, hsa-miR-4252, hsa-miR-3185, hsa-miR-6838-5p, hsa-miR-375-3p, hsa-miR-4452, hsa-miR-208a-3p, hsa-miR-4421, hsa-miR-4712-3p, hsa-miR-607, hsa-miR-4723-5p, hsa-miR-6738-5p,
hsa-miR-302d-5p, hsa-miR-6500-5p, hsa-miR-4716-3p, hsa-miR-6876-5p, hsa-miR-499a-5p, hsa-miR-8060, hsa-miR-3913-5p, hsa-miR-3662, hsa-miR-223-3p, hsa-miR-4281, hsa-miR-548s, hsa-miR-147a, hsa-miR-34c-5p, hsa-miR-6788-5p, hsa-miR-3158-3p, hsa-miR-6852-5p, hsa-miR-18a-3p, hsa-miR-6759-3p, hsa-miR-4488, hsa-miR-4705, hsa-miR-519e-3p, hsa-miR-4717-3p, hsa-miR-30e-5p, hsa-miR-494-3p, hsa-miR-190a-5p,
hsa-miR-372-3p, hsa-miR-7843-5p, hsa-miR-6771-3p, hsa-miR-7155-3p, hsa-miR-3121-3p, hsa-miR-6841-5p, hsa-miR-32-5p, hsa-miR-4692, hsa-miR-1296-3p, hsa-miR-1179, hsa-miR-645, hsa-miR-1237-5p, hsa-miR-548ae-3p, hsa-miR-3940-3p, hsa-miR-4325, hsa-miR-5010-5p, hsa-miR-6803-3p, hsa-miR-3178, hsa-miR-512-3p, hsa-miR-216a-3p, hsa-miR-6770-3p, hsa-miR-4732-5p, hsa-miR-4696, hsa-miR-516a-5p, hsa-miR-3194-3p,
hsa-miR-31-5p, hsa-miR-4793-3p, hsa-miR-410-3p, hsa-miR-4645-5p, hsa-miR-6769b-5p, hsa-miR-548ac, hsa-miR-548ap-5p, hsa-miR-3152-3p, hsa-miR-6747-5p, hsa-miR-30b-3p, hsa-miR-542-3p, hsa-miR-1910-3p, hsa-miR-6752-3p, hsa-miR-6127, hsa-miR-4282, hsa-miR-509-5p, hsa-miR-4761-3p, hsa-miR-6782-5p, hsa-miR-181c-5p, hsa-miR-128-3p, hsa-miR-106a-5p, hsa-miR-33b-5p, hsa-miR-411-5p, hsa-miR-4667-5p, hsa-miR-4306,
hsa-miR-524-5p, hsa-miR-6877-5p, hsa-miR-1914-3p, hsa-miR-183-5p, hsa-miR-6731-5p, hsa-miR-3139, hsa-miR-203b-3p, hsa-miR-365a-3p, hsa-miR-5681a, hsa-miR-302b-3p, hsa-miR-6796-5p, hsa-miR-642a-3p, hsa-miR-4711-5p, hsa-miR-548x-3p, hsa-miR-7154-3p, hsa-miR-7151-3p, hsa-miR-6807-5p, hsa-miR-642a-5p, hsa-miR-6856-3p, hsa-miR-5584-5p, hsa-miR-6834-5p, hsa-miR-7154-5p, hsa-miR-583, hsa-miR-378a-3p, hsa-miR-4736,
hsa-miR-552-3p, hsa-miR-3689a-3p, hsa-miR-548i, hsa-miR-369-3p, hsa-miR-212-3p, hsa-miR-3681-3p, hsa-miR-125a-3p, hsa-miR-155-3p, hsa-miR-548z, hsa-miR-377-5p, hsa-miR-612, hsa-miR-5197-5p, hsa-miR-1183, hsa-miR-6781-5p, hsa-miR-548ai, hsa-miR-6831-3p, hsa-miR-296-3p, hsa-miR-6888-5p, hsa-miR-323a-3p, hsa-miR-124-3p, hsa-miR-4695-5p, hsa-miR-4654, hsa-miR-302d-3p, hsa-miR-543, hsa-miR-3605-5p,
hsa-miR-3163, hsa-miR-4683, hsa-miR-6891-5p, hsa-miR-2355-5p, hsa-miR-6510-3p, hsa-miR-484, hsa-miR-653-3p, hsa-miR-328-5p, hsa-miR-4773, hsa-miR-4685-3p, hsa-miR-1911-3p, hsa-miR-363-3p, hsa-miR-3926, hsa-miR-8078, hsa-miR-4693-3p, hsa-miR-3937, hsa-miR-8082, hsa-miR-6756-5p, hsa-miR-449b-5p, hsa-miR-15a-5p, hsa-miR-6783-5p, hsa-miR-3622a-5p, hsa-miR-335-5p, hsa-miR-362-3p, hsa-miR-507,
hsa-miR-182-5p, hsa-miR-1296-5p, hsa-miR-26a-1-3p, hsa-miR-520c-3p, hsa-miR-4680-5p, hsa-miR-548aj-5p, hsa-miR-4481, hsa-miR-5699-3p, hsa-miR-122-5p, hsa-miR-1537-5p, hsa-miR-188-5p, hsa-miR-5191, hsa-miR-193b-3p, hsa-miR-2115-3p, hsa-miR-301a-3p, hsa-miR-8087, hsa-miR-6798-5p, hsa-miR-6512-3p, hsa-miR-548f-3p, hsa-miR-653-5p, hsa-miR-582-5p, hsa-miR-6882-3p, hsa-miR-1324, hsa-miR-3158-5p, hsa-miR-557,
hsa-miR-432-5p, hsa-miR-19b-3p, hsa-miR-6864-5p, hsa-miR-3922-5p, hsa-miR-6722-3p, hsa-miR-518c-3p, hsa-miR-149-5p, hsa-miR-548aj-3p, hsa-miR-4635, hsa-miR-429, hsa-miR-4728-5p, hsa-miR-221-5p, hsa-miR-597-5p, hsa-miR-22-3p, hsa-miR-4513, hsa-miR-506-5p, hsa-miR-629-3p, hsa-miR-769-5p, hsa-miR-4652-5p, hsa-miR-2277-3p, hsa-miR-1208, hsa-miR-6769a-5p, hsa-miR-5694, hsa-miR-635, hsa-miR-4672,
hsa-miR-3155a, hsa-miR-483-5p, hsa-miR-371b-5p, hsa-miR-1908-5p
